# tricuspid valve formation (GO:0003195)

Organism: Mus musculus
Source: miEAA, GO Annotations indirect mature

microRNAs (9):
- mmu-miR-19b-3p
- mmu-miR-200b-3p
- mmu-miR-20a-5p
- mmu-miR-130a-3p
- mmu-miR-200c-3p
- mmu-miR-19a-3p
- mmu-miR-1a-3p
- mmu-miR-92a-3p
- mmu-miR-17-5p
